# neurogenic bladder

Organism: Xenopus laevis
Source: Alliance of Genome Resources disease annotations
Evidence codes: IEA electronic annotation

Dysfunction of the URINARY BLADDER due to disease of the central or peripheral nervous system pathways involved in the control of URINATION. This is often associated with SPINAL CORD DISEASES, but may also be caused by BRAIN DISEASES or PERIPHERAL NERVE DISEASES.

Associated genes (2):
- ngf.L (nerve growth factor L homeolog): marker via orthology, IEA based on NGF (Hsa)
- ngf.S (nerve growth factor S homeolog): marker via orthology, IEA based on NGF (Hsa)

Identifier: DOID:12143
Synonyms: Atonic Neurogenic Bladder; Bladder Neurogenesis; Neurogenic Bladder Disorder; neurogenic bladder disorders; Neurogenic Dysfunction of the Urinary Bladder; neurogenic urinary bladder
Parent terms: is a bladder disease; is a Neurologic Manifestations
